Organism: Homo sapiens
Source: Harmonizome dataset DisGeNET Gene-Disease Associations
Set type: disease
Association: gene-disease associations curated from genetic association studies
Measurement: genetic association by data aggregation from genome-wide association and other genetic association studies

Genes (17):
- SASH1 (SAM and SH3 domain containing 1)
- TBX1 (T-box transcription factor 1)
- LGALS3 (galectin 3)
- GSK3B (glycogen synthase kinase 3 beta)
- PIK3CD (phosphatidylinositol-4,5-bisphosphate 3-kinase catalytic subunit delta)
- NPIPB15 (nuclear pore complex interacting protein family member B15)
- PIK3CA (phosphatidylinositol-4,5-bisphosphate 3-kinase catalytic subunit alpha)
- SMARCB1 (SWI/SNF related BAF chromatin remodeling complex subunit B1)
- CTSK (cathepsin K)
- LIF (LIF interleukin 6 family cytokine)
- PIK3CB (phosphatidylinositol-4,5-bisphosphate 3-kinase catalytic subunit beta)
- LGALS9 (galectin 9)
- TGFA (transforming growth factor alpha)
- SAMD5 (sterile alpha motif domain containing 5)
- LMX1A (LIM homeobox transcription factor 1 alpha)
- VEGFA (vascular endothelial growth factor A)
- PIK3CG (phosphatidylinositol-4,5-bisphosphate 3-kinase catalytic subunit gamma)

Set: Skull Base Chordoma
A chordoma that is located_in the skull base. (Human Disease Ontology, DOID_4151)
Link: https://www.disgenet.org/browser/0/1/0/C1335975
